# Kaposi's sarcoma

Organism: Xenopus tropicalis
Source: Alliance of Genome Resources disease annotations
Evidence codes: IEA electronic annotation

A connective tissue cancer that derives from lymphatic endothelium, and derives from spindle cells, results in formation of vascular channels that fill with blood cells, has material basis in Human herpesvirus 8 (Rhadinovirus humangamma8).

Associated genes (7):
- bptf (bromodomain PHD finger transcription factor): implicated via orthology, IEA based on BPTF (Hsa)
- fgf2 (fibroblast growth factor 2): implicated via orthology, IEA based on FGF2 (Hsa)
- fgfr2 (fibroblast growth factor receptor 2): marker via orthology, IEA based on FGFR2 (Hsa)
- il6 (interleukin 6): implicated via orthology, IEA based on IL6 (Hsa)
- rac1 (Rac family small GTPase 1): implicated via orthology, IEA based on RAC1 (Hsa)
- xilr1 (Ig-like receptor 1): implicated via orthology, IEA based on KIR3DS1 (Hsa)
- xilr2 (Ig-like receptor 2): implicated via orthology, IEA based on KIR3DS1 (Hsa)

Identifier: DOID:8632
Synonyms: Kaposi sarcoma; Kaposis sarcoma; multiple idiopathic pigmented hemangiosarcoma
Parent terms: is a sarcoma; is a connective tissue cancer; is a Herpesviridae Infections; is a Vascular Tissue Neoplasms
